GO0060749 mammary gland alveolus development
Homo sapiens, miEAA, miRWalk GO mature

microRNAs (86):
- hsa-let-7b
- hsa-let-7b-5p
- hsa-let-7f-5p
- hsa-miR-1-3p
- hsa-miR-101-3p
- hsa-miR-103a-3p
- hsa-miR-106a-5p
- hsa-miR-106b-5p
- hsa-miR-107
- hsa-miR-10a-5p
- hsa-miR-124-3p
- hsa-miR-125a-5p
- hsa-miR-125b-5p
- hsa-miR-126-3p
- hsa-miR-130a-3p
- hsa-miR-130b-3p
- hsa-miR-133a-3p
- hsa-miR-134-5p
- hsa-miR-140-5p
- hsa-miR-145-5p
- hsa-miR-146a-5p
- hsa-miR-147a
- hsa-miR-150-5p
- hsa-miR-152-3p
- hsa-miR-155-5p
- hsa-miR-15a-5p
- hsa-miR-15b-5p
- hsa-miR-16-1-3p
- hsa-miR-16-5p
- hsa-miR-17-5p
- hsa-miR-181a-5p
- hsa-miR-183-5p
- hsa-miR-185-5p
- hsa-miR-18a-5p
- hsa-miR-192-5p
- hsa-miR-193b-3p
- hsa-miR-195-5p
- hsa-miR-196a-5p
- hsa-miR-19a-3p
- hsa-miR-19b-1-5p
- hsa-miR-19b-3p
- hsa-miR-200b-3p
- hsa-miR-200c-3p
- hsa-miR-205-5p
- hsa-miR-20a-5p
- hsa-miR-20b-5p
- hsa-miR-21-5p
- hsa-miR-215-5p
- hsa-miR-223-3p
- hsa-miR-23b-3p
- hsa-miR-25-3p
- hsa-miR-26b-5p
- hsa-miR-296-5p
- hsa-miR-29b-3p
- hsa-miR-29c-3p
- hsa-miR-302a-3p
- hsa-miR-302c-3p
- hsa-miR-302d-3p
- hsa-miR-30a-5p
- hsa-miR-330-3p
- hsa-miR-335-5p
- hsa-miR-338-3p
- hsa-miR-340-5p
- hsa-miR-34a-5p
- hsa-miR-34b-3p
- hsa-miR-34b-5p
- hsa-miR-361-5p
- hsa-miR-365a-3p
- hsa-miR-372-3p
- hsa-miR-373-3p
- hsa-miR-374b-5p
- hsa-miR-378a-3p
- hsa-miR-383-5p
- hsa-miR-424-5p
- hsa-miR-425-5p
- hsa-miR-449a
- hsa-miR-484
- hsa-miR-488-5p
- hsa-miR-503-5p
- hsa-miR-504-5p
- hsa-miR-520b-3p
- hsa-miR-520g-3p
- hsa-miR-520h
- hsa-miR-9-5p
- hsa-miR-92a-3p
- hsa-miR-93-5p
